Lenz-Majewski hyperostotic dwarfism ORPHA:2658
Homo sapiens, Enrichr library Orphanet Augmented 2021

Set type: genes associated with a disease
Resource: http://www.orphadata.org/

Genes (101):
ALG3, APEX2, ASF1B, ATP23, BNIP1, BYSL, C1QBP, CCT3, CCT4, CCT5, CCT6A, CCT7, CCT8, CDC123, CDCA4, CENPW, CHAC2, CHCHD4, CKS2, CLP1, COPS3, CSTF2, DCTPP1, DDX28, DKC1,
DPH2, EFTUD2, EIF4A1, EXOSC5, FEN1, GLRX2, GRPEL1, ILF2, IMP4, KARS1, KTI12, LRR1, LYAR, MARS2, MCM2, MCM6, MRM2, MRM3, MRPL11, MRPL13, MRPL16, MRPL58, MRPL9, MRPS12, MRTO4,
MTERF3, MTFP1, MTFR2, NHP2, NIP7, NIPA2, NOP16, NPM3, NR2C2AP, NXT1, PA2G4, PCNA, PDCD2L, PIGW, PINX1, POC1A, POLE3, POLR1B, POLR1E, POP1, PPIH, PRPF4, PSMG1, PTDSS1, RAN,
RCC1, RFC2, RFC3, RPP40, RPUSD2, RRP9, RRS1, SAAL1, SHMT2, SLC25A32, SNRPB, TCF19, TCP1, TEX30, TFB2M, TIMM10, TIMM8A, TOE1, TOMM22, TWNK, UQCC4, WDR4, WDR77, XRCC6, YARS2,
YRDC
